hsa-miR-367
Homo sapiens, Harmonizome dataset TargetScan Predicted Conserved microRNA Targets

microRNA 367. microRNAs (miRNAs) are short (20-24 nt) non-coding RNAs that are involved in post-transcriptional regulation of gene expression in multicellular organisms by affecting both the stability and translation of mRNAs. miRNAs are transcribed by RNA polymerase II as part of capped and polyadenylated primary transcripts (pri-miRNAs) that can be either protein-coding or non-coding. The primary transcript is cleaved by the Drosha ribonuclease III enzyme to produce an approximately 70-nt stem-loop precursor miRNA (pre-miRNA), which is further cleaved by the cytoplasmic Dicer ribonuclease to generate the mature miRNA and antisense miRNA star (miRNA*) products. The mature miRNA is incorporated into a RNA-induced silencing complex (RISC), which recognizes target mRNAs through imperfect base pairing with the miRNA and most commonly results in translational inhibition or destabilization of the target mRNA. The RefSeq represents the predicted microRNA stem-loop. [provided by RefSeq, Sep 2009] (NCBI Entrez Gene Database, 442912)

Link: http://www.targetscan.org/cgi-bin/targetscan/vert_70/targetscan.cgi?mirg=hsa-miR-367
Set type: microRNA
Association: target gene-microRNA associations predicted using conserved miRNA seed sequences
Measurement: association by computational motif search

Genes (891):
ADRB1 C8orf44-SGK3 SYNJ1 SGK3 SLX4 C2CD4C EPG5 CD69 STRN3 LYST UGP2 GOLGA3 PCOLCE2 FAM20C PDZD2 MS4A2 CHST1 UBXN4 NEFH FBXW7 CBLN4 BSDC1 USP28 ALKAL2 SYN2
TMF1 FAM110C ERGIC2 TEF CNIH1 ITGA5 PTAR1 CAMK2A PIK3AP1 COG3 ST6GAL2 DSC2 SCRG1 WWP2 RPL15 SRPRA TMEM229A SH3D19 GPR180 LRCH1 MIA3 CIC FNIP1 TPPP GLRA1
KIFBP CCT6A RHPN2 NECAP1 ARRDC3 IBTK PGAM1 TOB1 ZC2HC1A KAT2B FMN2 SLC30A7 GRAMD2B PPCS ZFYVE21 TAGAP SNX13 MYCBP2 RNF141 BLTP1 C2orf69 PTPRO NSF FAM135A TOB2
DUS2 SNAPC1 BCL2L11 IDH1 TCF21 DCAF6 TEX2 ZNF287 UBE2Z MINAR1 ATXN3 ESRP1 ADAMTSL3 MAST4 POLK MAN2A1 DKK3 DSTYK WASL PLEKHB2 MCOLN2 RNF11 PLEKHG3 JPH2 EVI5
LAMP2 NKX2-3 KLF4 NEFM EDEM1 DOCK9 MAP1B PCDH11Y BCL11B PCDH11X ITGAV RGS3 FMR1 PDE10A SLC4A10 MPP1 CNEP1R1 SEC31B CACNA1I BCL11A TMEM143 ADAMTSL1 APPL1 DUSP5 ADAM19
ATP7A ITPRID2 PER2 RGS17 DUSP10 SNN ANKRD44 SLC12A5 TGIF1 REXO1 SLC7A11 SELENOT DSCAML1 BAZ2B NEFL SPRYD4 MAP2K4 NOX4 COL1A2 ATP8B1 SOX4 CHRM5 GRHL1 USP45 DNAJB12
GRAMD1B PPP1R37 PTGER4 GOLGA4 TENT4A ADCY3 ELOVL6 JMY CDC27 UBE2W RAD21 KLF2 OTUD3 PKDCC BCAT2 SLC25A32 CEP41 B3GALT2 BMPR2 LATS2 MMD TACC2 RAB23 DENND4B P3H3
TNPO1 ATP2A2 ITPR1 DYNLT3 GOLGA1 PTEN NPHP3 MYO1B NCKAP5 JOSD1 NLK LMBR1L GLYR1 DMXL1 TSC1 PCMTD1 MARCHF4 ZFC3H1 ITGA6 GFPT2 RIC1 REST CSMD3 SPOCK2 CPEB3
XPNPEP3 DNAJB9 SLC24A3 TEAD1 PITPNC1 SCAF11 MTMR9 FZD10 PPP1R12C HERPUD2 ATRX NPTN CDKN1C PALLD CCNJL IKZF4 RNF180 CHCHD10 RNF38 CCNC TAFA1 ARHGEF10 HCN2 PRDM13 EFR3A
KSR2 ARID1B SLC9A1 CUX1 ACOX1 DNAJC27 SMAD7 FAM110B RNF44 GDF11 CLDN11 PPP1R12A MORC3 ROBO2 CDK5R1 TWF1 NOVA1 CBFA2T3 SESN3 GID4 SUN1 GATA2 UQCRB FRY FXR1
ATP6V1B2 KBTBD8 ELOA ARMC1 ZCCHC2 S1PR1 NSMAF AP1AR PAX9 NKX2-4 TMEM255A PHTF2 WRNIP1 CRACD ELOVL4 HIVEP1 ARHGEF17 HAS2 AURKA HAND2 ZNF512B FHIP2A LHFPL2 IQGAP2 RIMS2
BAHCC1 FAM133B RNF4 TRIO CPEB4 TRAF3 KLHL29 DPP10 TPM4 RAP1B SLC32A1 ASPH PDS5B RBM47 DDHD2 EOMES SOSTDC1 C5orf24 C6orf62 NRF1 GRIA1 SHOX REV3L SUDS3 CDCA7L
RRN3 PRKAR1B MAP10 SLC39A6 SLC17A6 PIKFYVE PHLPP2 MYLIP WDFY3 CCNE2 TBC1D8 GIT2 CELF2 PAX3 FNDC3B GRIA3 FOXN2 RBPMS2 SLC37A3 NR4A3 SERTAD3 PSMD14 DAB2IP ASTN1 ROBO1
HIPK3 NSMF NFATC2IP ITM2B BSN XYLT2 ANP32E TFAP2E OAZ3 G3BP2 BTG2 FNIP2 MIER3 DBT NFIA NPNT CD2AP DDX3Y TULP4 ACTC1 TMEM87A SYNDIG1 GALNT7 VPS54 CPEB2
KIF1B SMAD6 OTUD4 USP44 CASD1 FAR1 TWIST1 AFF3 FCHO2 LURAP1L AFF1 PTPRK PIP5K1C KIF5B CHMP7 CCSER2 C5orf63 ARHGAP29 DNAJC30 GATA6 ANK3 LMTK1 SETD5 ATG14 C11orf24
JAKMIP1 TAF1 CRTAM KLHL14 RFX1 NRK SLC2A3 PLPP3 ZEB2 DOCK5 STK39 ELFN2 PLEKHA1 CALN1 MSRB3 HNF1B LMO2 KCNC4 ZBTB18 CCDC6 EPB41L4A ADGRB3 PPM1H CHST7 NSG1
C21orf91 DMP1 TENT4B MFHAS1 FOSL2 HERC3 PDXDC1 CSMD1 E2F3 STARD13 ABI3BP ADAM10 HOXB8 NUP43 CHRM2 GPM6A NINL PCYT1B ASB7 KMT5B CNNM4 FAM81A ZNF385D GPR158 ANKIB1
NF2 PITPNM2 CILK1 TP63 KLF6 CDC42BPA NOTCH1 INSL5 SLC24A4 PTPRJ PTPN14 MTDH RANBP9 SLC16A6 ADAM23 FBXO32 GAP43 PPP1R3D DACT1 ABHD13 ZNF654 ADM DDIT4 ING2 HAS3
ZNF469 AHCYL1 PRDM16 GPR137C NFYC SGK1 FNBP4 SRSF3 HEG1 ZDHHC5 HYCC2 ADO SFMBT2 RECK LRRC8B IRS2 CASKIN1 ANO8 ANO4 NPC1 TAF15 FKBP1A LONRF3 FOXP4 PFKFB4
RBBP6 CTTNBP2 HOXC4 TNRC6B EN2 RPS6KA4 DDX3X NFIB CFAP263 WNT5A MTHFD2 HERC2 ABL2 FBN1 TMED5 UVRAG SMURF1 SIK1 BACH1 PIK3R3 TPBGL DOK5 DESI1 RGL1 CDC42
STX17 JADE1 DTX2 PMEPA1 TBC1D12 ABCG4 SEMA3A RAB8B FOXN3 MARK1 MBD2 UBASH3B PTPRD HAND1 N4BP2 ANKRD13C GPR173 ZFPM2 SDC2 PPP1R9A PHF3 MAP3K20 MAFK TMEM50B NECTIN1
SLC9A2 RBM27 AIFM2 RRBP1 HOXD10 LRRC4 FOXP2 CHD9 GLCE FSTL1 SLC6A1 GCLM SORL1 ITPRIPL2 ATP2B4 ANGPTL2 PCDH9 LCOR NEO1 SIM2 RYR3 JADE2 FBN2 BLTP3A ZBTB40
GNS CEBPA AFAP1 USF2 RFX7 DCC XRN1 FHIP1B EPS8 GNPDA2 INSYN2A SLC12A2 RNF157 SOCS6 PCDH10 VCL LDLRAD4 EPC2 ARRDC4 LRRC20 TMCC1 SRPK2 RBFOX2 PAXBP1 RAG1
EGR2 SEL1L3 SBNO1 TCF4 FBXL17 IMPA2 GIGYF2 WDR37 CCDC186 ST3GAL2 SCUBE3 CLIP4 DIRAS1 GPRC5A PITPNA CACNA1H ATP11A MACIR RNF10 CREB1 SSBP3 AAK1 PTF1A CLEC16A TPCN1
SPHK2 COL5A1 BMP7 NEURL1B HECW1 ZNF385B PLEKHM1 PAIP1 INSIG1 ACAN ATOX1 ZNF521 WDR81 GRAMD4 ZNF532 DCLK2 NIPBL LIMCH1 AXL BICRAL FBXO28 TRAM2 VPS4B RBL2 FHL3
STYX SLC45A3 CNR1 SERTAD2 GPR85 OSER1 ZBTB46 PRKAR2B KLF3 EIF4G2 QSER1 AGO3 ATXN10 MBOAT2 FOXG1 AZIN1 DCP1A XPR1 SORCS3 TOP1 ZBTB34 VWA5B2 ARF1 GRM2 FLJ22184
FARP1 PALM2AKAP2 CHGA NETO1 PANK3 DPYD SNAP91 ERBIN MYO5A PDCD6IP DCP2 PEX3 RBFOX1 AFF4 SOX11 CDK16 PCDH7 KCNJ3 ADAMTS9 MAP3K2 ADAM15 TMEM184B SNX30 MEF2D H3-3B
DLG5 RAP1A KCNK10 CXXC5 NHERF2 AGFG2 RSBN1 CPNE8 PARP8 MTF2 PRDM15 STRN PDS5A TRAK2 RASSF3 CNOT2 HDLBP TMEM200B LBX1 GAN DUSP1 PAQR7 FAM76B ZFHX3 FRYL
ARID5B PDE8A SESTD1 CEND1 FGB COPS2 KCNK3 KALRN ULK1 ADGRA2 MAP3K13 TFAP2A UBE2G1 SPTBN4 PIP4K2C WWC1 GPATCH8 MOSMO SAR1B RNF166 SIRPA MRTFB HERC4 PEAK1 HOXC8
KLHDC10 ARPP19 NKPD1 LRRFIP2 CTNNBIP1 CREB3L2 NCOA1 SYT1 CASK TFDP2 KIAA1549L GRIA4 SETD1B MMP16 RAB14 NEGR1 TBL1XR1 NAV3 NCOA3 HIPK1 TTC28 IL6ST TGFB2 TBX3 AGGF1
SETD7 EFR3B KCND2 NACC2 CEP350 EXOC5 CPLX1 GIPC1 MED29 ARK2N MRPS25 TMCC3 SOBP DNAAF9 TBC1D30 CPEB1 KLHL31 GATAD2B NUFIP2 IKZF1 SNAI1 JARID2 TTPAL STAG2 DYRK2
CDC42EP2 PLEKHA6 TTC9 DCAF10 HAPLN1 MYH9 PCGF3 MBNL3 RIMBP2 CUL3 TMC7 RUNX1T1 TOR1AIP2 NFIX PRPF40A MGLL MAP4K2 LPP HNRNPU SERINC5 ZDHHC21 DENND1B KCNN3 TTC14 DCAF8
FRS2 SLC25A36 SEC24C EDNRB STIM2 EPHA8 DENND4C TIA1 ZFHX4 TECPR2 AGAP1 NFYB RORA LIN54 MOB4 HSPE1-MOB4 DLGAP2 ARFGEF2 AQP2 NFAT5 NEDD4L CALM3 DAG1 CFL2 ERC2
OXSR1 NOL4L NAA15 IKZF2 KIF3B RAB3B PPARGC1B COL19A1 BAZ2A SMARCA5 NF1 SH3PXD2A CACNA1C KLHL18 SATB2 ZNHIT6 KCNH1 PRKAB2 SKI GPC6 MYT1L SEMA6D ATXN1 ELK4 CADM2
NUCKS1 MTF1 CDK6 LRATD1 ZDHHC3 CXADR PRRC2B FAM117B RASSF2 SBK1 LUZP1 DCX NUDCD3 FBXO33 KLHL15 NAA50 ZNF148 ATXN7 CAMKK2 ATXN1L MDGA1 STXBP5L KLF12 CSRNP3 HMGA2
ZNF652 SP1 KLHL3 SYT2 PDE4D KCNA1 ALPK3 QKI CPLX2 MITF PRKCE CCDC71L C11orf87 GRIP2 SDC3 LIN28A
